# L3MBTL4 (L3MBTL histone methyl-lysine binding protein 4)

Organism: Homo sapiens
Source: ChEA3 tissue library, ovary
Content: genes co-expressed with the factor in samples of this tissue

Co-expressed genes (300):
FAM90A27P, MTCO1P25, FRMPD1, GHDC, KRT18P57, PALM2AKAP2, LILRB5, MLYCD, MAN1C1, TSPO2, RP11-357K9.2, TMEM78, NAT8B, DUX4L51, NR3C2, IGBP1P5, FES, PTPN6, ENO1P3, BCO2, RP11-635O16.1, ACE3P, AGBL2, AC005255.6, IGBP1P3,
DSTNP4, FSAF1, RBM22P1, CTD-2057J6.2, TNPO1P3, RAC1P6, OR10AB1P, AC112198.1, ITK, CNOT7P2, RP11-96L14.7, RP11-261C10.8, AC009274.6, ALOX12P1, COL6A4P2, RP11-206P5.1, RPL23AP93, DEFA10P, NOC2LP2, UTY, RP11-277I20.3, CSAD, RP5-828K20.1, ZNF544, IL17RD,
FOXR2, SLC6A3, KRT8P12, TBX6, TTC23, TERB1, RHOT1P1, EIF4A1P8, CFL1P2, OR7E101P, ENO1P2, SUGT1P2, MSNP1, ZNF835, HEMK1, FAR2P2, GAPDHP75, SLC25A45, HMGB3P8, MRPL48P1, PCBD2, GJD2, GJD4, PRAMEF2, ABCB10P1,
ZP4, TPO, SPATA7, CWH43, DHRS1, CTB-167G5.6, OR51G2, RP1-232L22__B.1, MRLN, RPL23AP34, FNBP4, KIF4B, HNRNPA1P68, CICP27, SLC47A2, RP11-700P18.1, NPAP1P2, GHR, HMGB1P27, TAS2R3, AC011242.5, VMAC, PSAPL1, TRIM7, FSCB,
CGN, RPL23AP32, PRPF39, DLL4, RALGPS1, RP11-497H16.5, VN1R1, RFT1, NYX, DGAT2, CCDC116, PLA2G6, ANKS4B, CLIC4P1, CTSW, NUGGC, HYKK, SERF1A, PLEKHD1, UBAP1L, NCR3, ZNF385C, TRGC2, ZNF70, GGCX,
MTMR12, PEX5L, SOCS7, ZNF676, FDPSP5, CT45A11P, CUZD1, GRAMD4P7, EIF4A1P9, TAS2R43, RP11-611L7.2, CENPIP1, SLC4A1, CDH8, FCSK, SPATA3, RP11-20L24.1, SNRPD1, LINC03042, MS4A7, FBXW10, POFUT3, TRIM5, RP11-234A1.1, HVCN1,
RCC2P7, RP11-793H13.10, VPS33A, NODAL, RP4-775C13.1, LYPD5, RP11-354K4.1, TMEM253, KRT8P46, RP11-578O24.2, MTCO1P55, NIM1K, SYN3, CCDC170, PRICKLE3, CFLAR, FGFR3, RP1-164F3.8, OR2AT4, TGIF2-RAB5IF, FBXL22, PPP2R3B, RP11-514P8.6, GALNT16, CTD-3148I10.9,
PLEKHH1, KLHL2, RP11-454F8.2, CLEC7A, VEGFA, PRKCE, CLK3, NDUFA5P11, ACKR1, ASPG, PCCA, CT45A2, APOBEC3D, CALHM5, AC074141.1, RP11-227D13.2, BPIFA3, SMCO4, WDR19, AF111168.1, DPY19L2P2, GEMIN6, GTPBP1, PGBD3, DUSP28,
GNAZ, CES3, KLF2P4, SAYSD1, RP11-757F18.3, GABRA2, AC009060.2, CTD-2574D22.6, MYOCD, HSH2D, UCK1, VPS52, EGFLAM, CA14, PPP1R14BP2, BAIAP2L1, POM121L14P, MFAP1, SEC14L6, TSSC2, QRSL1P3, ORMDL3, AC024560.3, BNIP3P41, KRTAP20-4,
RP11-562A8.1, RP11-568K15.1, IDO2, KIR2DL1, REPS2, SACK1F, TNPO1P2, CEP57L1, ARHGAP6, PKMP2, EFHD2, ECM2, NFE2, PGAM1P11, JMJD7-PLA2G4B, MSS51, PPTC7, AC013410.1, RPL17P50, PRR23C, C4orf36, FDPSP1, PCNX2, AL358852.1, STK11,
ST6GAL2, RP11-175P13.3, OSTCP1, COLQ, ZNF773, ZNF385D, CH507-9B2.1, FAM90A6P, ACACB, MAGEA10, MX2, RP11-458D21.5, LILRB4, CGNL1, CDK5, GFOD2, SFXN5, C3, ADAMTS17, GAPDHP61, INTS11, FDPSP8, MTND5P11, SLC16A13, ACSBG1,
ZMAT1, KDSR, DYNAP, ANK1, ZNF683, TRIM24, LETM2, COQ6, OSBPL2, RP11-548H18.2, ZNF324B, ABR, LILRA2, SNED1, ANKDD1A, POMZP3, RP11-667M19.9, LMF1, FBXL2, ARHGAP42P1, LDOC1, KCNAB3, TMPRSS11BNL, CDHR4, SPARCL1
